microRNA set: Srsf7
Species: Mus musculus
Database: miEAA, miRTarBase mature

microRNAs (1):
- mmu-miR-30e-5p
